GOBP_INTERMEMBRANE_PHOSPHOLIPID_TRANSFER
Mus musculus, MSigDB 2026.2.Mm, GO biological process

intermembrane phospholipid transfer

Exact source: GO:0120010

Members (8):
- Osbpl8 (oxysterol binding protein-like 8)
- Prelid3b (PRELI domain containing 3B)
- Triap1 (TP53 regulated inhibitor of apoptosis 1)
- Osbpl6 (oxysterol binding protein-like 6)
- Stard7 (StAR related lipid transfer domain containing 7)
- Vat1 (vesicle amine transport 1)
- Nme4 (NME/NM23 nucleoside diphosphate kinase 4)
- Osbpl5 (oxysterol binding protein-like 5)
